spinal cord (part 11 of 13)
Mus musculus, Alliance of Genome Resources curated wild-type expression

Identifier: EMAPA:17577
Parent terms: part of central nervous system
Child terms with annotated genes: spinal cord floor plate (170); spinal cord lateral wall (1564); spinal cord roof plate (63); tail spinal cord (23); spinal cord meninges (141); spinal cord lumen (5); spinal cord central canal (38); spinal cord ependymal layer (7); spinal cord gray matter (279); spinal cord vascular element (22); spinal cord white matter (102); spinal cord region (164); cauda equina (4); spinal cord column (14)
Aspect: anatomical structure
Further genes annotated only to more specific terms: 707

Genes expressed here, continued:
- Cdkn2c: (TS23, RNA in situ) PMID:16602821; (TS28, RNA in situ) PMID:16602821
- Lpar1: (TS28, RNA in situ) PMID:16602821; (TS23, RNA in situ) PMID:16602821; 2 more
- Carm1: (TS23, RNA in situ) PMID:16602821; (TS22, western) PMID:23136128; 3 more
- Btf3l4: (TS22, RNA in situ) PMID:14681479
- Rorb: (TS22, RNA in situ) PMID:17953485; (TS22, RNA in situ) PMID:14681479; 2 more
- Idh3g: (TS22, RNA in situ) PMID:17626619; (TS22, RNA in situ) PMID:14681479
- Cldn5: (TS28, RT-PCR) PMID:14614146; (TS28, RNA in situ) PMID:16602821; 1 more
- Gdi2: (TS22, RNA in situ) PMID:14681479
- Lrrn3 (leucine rich repeat protein 3, neuronal): (TS28, RNA in situ) PMID:16602821; (TS23, RNA in situ) PMID:25826454; 1 more
- Impa2: (TS22, RNA in situ) PMID:14681479
- Ogdh: (TS22, RNA in situ) PMID:17626619; (TS22, RNA in situ) PMID:14681479
- Ccdc39: (TS28, knock-in reporter) PMID:24194600
- Baalc: (TS28, RNA in situ) PMID:16602821
- Amy1: (TS22, RNA in situ) PMID:14681479; (TS23, RNA in situ) PMID:21267068
- Phf14: (TS23, RNA in situ) PMID:21267068
- Peg12: (TS23, RNA in situ) PMID:21267068
- Hoxb13: (TS20, RNA in situ) PMID:8756292
- Lrp5: (TS22, RNA in situ) PMID:14681479; (TS22, RNA in situ) PMID:17953485; 1 more
- Srp9: (TS28, knock-in reporter) PMID:24194600
- Hoxb2: (TS27, RNA in situ) PMID:15618518; (TS21, RNA in situ) PMID:15618518; 2 more
- Tnip1: (TS28, knock-in reporter) PMID:24194600
- Snrpn: (TS23, RNA in situ) PMID:21267068
- Fdft1: (TS22, RNA in situ) PMID:14681479
- Gas5: (TS22, RNA in situ) PMID:14681479
- Usf3: (TS28, knock-in reporter) PMID:24194600
- Papola: (TS22, RNA in situ) PMID:14681479
- Flot2: (TS28, RT-PCR)
- Nfic: (TS27, RNA in situ) PMID:15618518
- Abcc9: (TS22, RNA in situ) PMID:14681479
- Ulk1: (TS28, RNA in situ) PMID:16602821; (TS23, RNA in situ) PMID:16602821
- Gucy2f: (TS20, RT-PCR) PMID:17954614
- Igdcc4 (immunoglobulin superfamily, DCC subclass, member 4): (TS23, RNA in situ) PMID:10708514
- Ssh2: (TS22, RNA in situ) PMID:14531860
- Atg4b (autophagy related 4B, cysteine peptidase): (TS23, RNA in situ) PMID:16602821; (TS28, RNA in situ) PMID:16602821
- Hbb-bh2: (TS28, knock-in reporter) PMID:24194600
- Sirt7: (TS23, RNA in situ) PMID:16602821; (TS28, RNA in situ) PMID:16602821
- Babam2: (TS28, RNA in situ) PMID:16602821; (TS23, RNA in situ) PMID:16602821
- Afdn: (TS20, RNA in situ) PMID:19243017
- Zik1: (TS21, RNA in situ) PMID:15618518
- Cbfa2t2: (TS20, RNA in situ) PMID:19618476; (TS22, RNA in situ) PMID:14681479
- Ednra: (TS28, knock-in reporter) PMID:24194600
- Tbx21: (TS27, RNA in situ) PMID:15618518
- Pdzrn3: (TS28, western) PMID:17576800; (TS28, northern) PMID:17576800
- Insig2: (TS23, RNA in situ) PMID:16602821; (TS28, RNA in situ) PMID:16602821
- Pla2r1: (TS28, RNA in situ) PMID:16602821; (TS23, RNA in situ) PMID:16602821
- Atp5f1d: (TS22, RNA in situ) PMID:14681479
- Ier5: (TS23, RNA in situ) PMID:16602821; (TS28, RNA in situ) PMID:16602821
- Pde1a: (TS22, RNA in situ) PMID:14681479
- Eif4g3: (TS23, RNA in situ) PMID:21267068
- Psmc1: (TS28, RT-PCR)
- Agpat4: (TS28, knock-in reporter) PMID:24194600
- Kif26a: (TS22, RNA in situ) PMID:19914172
- Gpx1: (TS23, RNA in situ) PMID:15789223; (TS21, RNA in situ) PMID:15789223; 4 more
- Cdan1: (TS28, knock-in reporter) PMID:24194600
- Nt5m (5',3'-nucleotidase, mitochondrial): (TS22, RNA in situ) PMID:14681479
- Zfp870: (TS23, RNA in situ) PMID:21267068
- Vwa1: (TS28, knock-in reporter) PMID:24194600
- Elmo2: (TS23, RNA in situ) PMID:16602821; (TS28, RNA in situ) PMID:16602821
- Gls: (TS22, RNA in situ) PMID:14681479
- Vps9d1: (TS23, RNA in situ) PMID:21267068; (TS28, knock-in reporter) PMID:24194600
- Skor1: (TS24, RNA in situ) PMID:17292623; (TS22, RNA in situ) PMID:17292623; 4 more
- Trim21: (TS23, RNA in situ) PMID:16602821; (TS28, RNA in situ) PMID:16602821
- Cyp11a1: (TS26, immunohistochemistry) PMID:14576192
- Ulk2 (unc-51 like kinase 2): (TS22, RNA in situ) PMID:14681479
- Zfp280d: (TS23, RNA in situ) PMID:21267068
- Med13: (TS27, RT-PCR) PMID:41663567
- Elovl6: (TS22, RNA in situ) PMID:14681479
- Laptm5 (lysosomal-associated protein transmembrane 5): (TS28, RT-PCR)
- Alkbh8: (TS23, RNA in situ) PMID:21267068; (TS21, RNA in situ) PMID:16033648
- Mapkapk2 (MAP kinase-activated protein kinase 2): (TS28, knock-in reporter); (TS28, RT-PCR)
- Maob: (TS28, RNA in situ) PMID:16602821; (TS23, RNA in situ) PMID:16602821
- Ackr4: (TS23, RNA in situ) PMID:16602821; (TS23, RNA in situ) PMID:21267068; 3 more
- Zfp503: (TS22, RNA in situ) PMID:14681479
- Ccr4: (TS28, RNA in situ) PMID:16602821; (TS28, RT-PCR); 1 more
- A330076H08Rik: (TS23, RNA in situ) PMID:16602821; (TS28, RNA in situ) PMID:16602821
- Clca3b: (TS28, RT-PCR) PMID:19210762
- Rnpepl1: (TS28, RNA in situ) PMID:16602821; (TS23, RNA in situ) PMID:16602821
- Clec1b: (TS20, RNA in situ) PMID:19243017
- Ckmt1: (TS22, RNA in situ) PMID:14681479; (TS23, RNA in situ) PMID:16602821; 1 more
- Lyn (Lyn proto-oncogene, Src family tyrosine kinase): (TS28, RT-PCR); (TS20, immunohistochemistry)
- Enox1: (TS28, knock-in reporter) PMID:24194600; (TS23, RNA in situ) PMID:21267068
- Dusp9: (TS22, RNA in situ) PMID:14681479
- Myo16: (TS23, RNA in situ) PMID:21267068
- Cntn1: (TS28, RT-PCR) PMID:7605908; (TS26, RT-PCR) PMID:7605908; 3 more
- Gpatch1 (G patch domain containing 1): (TS27, RNA in situ) PMID:16033648; (TS21, RNA in situ) PMID:16033648
- Npy1r (neuropeptide Y receptor Y1): (TS28, RNase protection) PMID:9722158; (TS26, RNase protection) PMID:9722158; 3 more
- Cemip: (TS28, RNA in situ) PMID:16602821; (TS23, RNA in situ) PMID:16602821
- Spen: (TS27, RNA in situ) PMID:16033648; (TS21, RNA in situ) PMID:16033648
- Echs1: (TS22, RNA in situ) PMID:14681479
- Tmem9: (TS28, RNA in situ) PMID:16602821; (TS23, RNA in situ) PMID:16602821
- Ogt: (TS22, RNA in situ) PMID:14681479
- Grin2b: (TS23, RNA in situ) PMID:16602821; (TS28, RT-PCR); 1 more
- Sdhb: (TS22, RNA in situ) PMID:17626619; (TS22, RNA in situ) PMID:14681479; 1 more
- Atp1b1: (TS24, immunohistochemistry) PMID:25975898; (TS23, RNA in situ) PMID:16602821; 2 more
- Snapin: (TS28, knock-in reporter) PMID:24194600
- Dmtf1: (TS23, RNA in situ) PMID:16602821; (TS28, RNA in situ) PMID:16602821
- Arhgef9: (TS21, RNA in situ) PMID:11168555
- Pdhb: (TS22, RNA in situ) PMID:14681479
- Spr (sepiapterin reductase): (TS22, RNA in situ) PMID:14681479
- Mir218-1: (TS20, RNA in situ) PMID:30578296; (TS21, RNA in situ) PMID:30578296
- Enpp5: (TS28, RNA in situ) PMID:16602821; (TS28, knock-in reporter) PMID:24194600; 1 more
- Pcyt2: (TS22, RNA in situ) PMID:14681479
- Igf2: (TS22, RNA in situ) PMID:14681479; (TS23, RNA in situ) PMID:21267068; 1 more
- Patz1: (TS22, RNA in situ) PMID:14681479; (TS28, knock-in reporter) PMID:24194600; 1 more
- Rnf138: (TS23, RNA in situ) PMID:21267068
- Ctso: (TS28, knock-in reporter) PMID:24194600
- Cpd: (TS22, RNA in situ) PMID:14681479
- Asf1b: (TS21, RNA in situ) PMID:15618518
- Hoxc4: (TS20, RNA in situ) PMID:1363091
- Ddx1: (TS28, knock-in reporter) PMID:24194600
- Six2: (TS22, RNA in situ) PMID:14681479; (TS27, RNA in situ) PMID:15618518
- Fgd5: (TS21, RNA in situ) PMID:15618518
- Hapln1 (hyaluronan and proteoglycan link protein 1): (TS28, knock-in reporter) PMID:24194600
- Mir452: (TS23, RNA in situ) PMID:21267068
- Rexo5 (RNA exonuclease 5): (TS21, RNA in situ) PMID:16033648
- Emc6: (TS28, knock-in reporter) PMID:24194600
- Sugt1: (TS28, knock-in reporter) PMID:24194600
- Gjc2 (gap junction protein, gamma 2): (TS28, northern) PMID:11501764; (TS28, northern) PMID:11160382; 1 more
- Gsto2: (TS22, RNA in situ) PMID:14681479
- Mmp9: (TS23, RNA in situ) PMID:21267068; (TS21, RNA in situ) PMID:7493406
- Irx1: (TS22, RNA in situ) PMID:14681479; (TS27, RNA in situ) PMID:15618518; 3 more
- Foxp3 (forkhead box P3): (TS23, RNA in situ) PMID:16602821; (TS28, RNA in situ) PMID:16602821
- Pno1: (TS27, RNA in situ) PMID:16033648; (TS21, RNA in situ) PMID:16033648
- Zfand5: (TS22, RNA in situ) PMID:14681479
- Lad1: (TS23, RNA in situ) PMID:21267068
- Astn2 (astrotactin 2): (TS28, RNA in situ) PMID:16602821; (TS23, RNA in situ) PMID:16602821
- Sox8: (TS21, RT-PCR) PMID:10684944; (TS21, RNA in situ) PMID:10684944; 3 more
- Cited2: (TS27, RNA in situ) PMID:15618518; (TS21, RNA in situ) PMID:15618518; 1 more
- Mycbp2: (TS23, RNA in situ) PMID:21267068
- Pld1: (TS22, RNA in situ) PMID:14681479
- Rcor2: (TS23, RNA in situ) PMID:16602821; (TS28, RNA in situ) PMID:16602821
- Plp2: (TS28, RNA in situ) PMID:16602821; (TS23, RNA in situ) PMID:16602821
- Tm7sf3: (TS22, RNA in situ) PMID:14681479
- Map3k12: (TS24, immunohistochemistry) PMID:12223406; (TS22, RNA in situ) PMID:14681479
- Slc6a5: (TS27, western) PMID:22695116; (TS23, RNA in situ) PMID:7891186; 2 more
- Mccc1: (TS22, RNA in situ) PMID:14681479
- Gyg1: (TS22, RNA in situ) PMID:14681479; (TS28, knock-in reporter) PMID:24194600
- Rpsa: (TS28, RT-PCR)
- Inf2: (TS28, knock-in reporter) PMID:24194600
- Csnk1e: (TS28, RNA in situ) PMID:16602821; (TS23, RNA in situ) PMID:16602821; 2 more
- Plxnb1: (TS22, RNA in situ) PMID:15661641; (TS22, RNA in situ) PMID:14681479; 1 more
- Col9a2: (TS23, RNA in situ) PMID:16602821; (TS28, RNA in situ) PMID:16602821
- Adgrv1: (TS28, knock-in reporter) PMID:24194600; (TS23, RNA in situ) PMID:11606593
- Arl4c: (TS23, RNA in situ) PMID:21267068; (TS23, RNA in situ) PMID:16602821; 1 more
- Nat8l (N-acetyltransferase 8-like): (TS28, RT-PCR) PMID:21454531
- Myl6b: (TS23, RNA in situ) PMID:21267068
- Ptcd3: (TS28, knock-in reporter) PMID:24194600
- Rad21: (TS28, RT-PCR)
- Hacl1: (TS28, RNA in situ) PMID:16602821; (TS23, RNA in situ) PMID:16602821; 1 more
- Sptlc2: (TS22, RNA in situ) PMID:14681479
- Foxp4: (TS28, RNA in situ) PMID:16602821; (TS21, RNA in situ) PMID:15618518; 2 more
- Scamp5: (TS28, knock-in reporter) PMID:24194600
- Ginm1: (TS28, knock-in reporter) PMID:24194600
- Pcgf1: (TS28, knock-in reporter) PMID:24194600
- S1pr4: (TS28, RT-PCR); (TS28, RNA in situ) PMID:16602821; 1 more
- Tango2 (transport and golgi organization 2): (TS21, RNA in situ) PMID:8268909; (TS28, RT-PCR) PMID:14614146
- Msx2: (TS21, RNA in situ) PMID:15618518; (TS20, RNA in situ) PMID:7720556
- Pfkfb4: (TS28, RNA in situ) PMID:16602821; (TS22, RNA in situ) PMID:14681479; 2 more
- Peg3: (TS27, RNA in situ) PMID:15618518; (TS21, RNA in situ) PMID:15618518; 1 more
- Rarg: (TS27, immunohistochemistry) PMID:8174226; (TS28, RT-PCR); 5 more
- Grk3: (TS23, RNA in situ) PMID:16602821; (TS28, RNA in situ) PMID:16602821
- Cdk17: (TS28, RNA in situ) PMID:16602821; (TS23, RNA in situ) PMID:16602821
- Gck: (TS22, RNA in situ) PMID:17626619; (TS22, RNA in situ) PMID:14681479; 1 more
- Clcn1: (TS23, RNA in situ) PMID:16602821; (TS28, RNA in situ) PMID:16602821
- Ripply3: (TS22, RNA in situ) PMID:12466854
- Sv2b: (TS22, RNA in situ) PMID:14681479
- Vps35: (TS28, RT-PCR)
- Eci2 (enoyl-Coenzyme A delta isomerase 2): (TS22, RNA in situ) PMID:14681479; (TS28, knock-in reporter) PMID:24194600
- Cbln3: (TS23, RNA in situ) PMID:16602821; (TS28, RNA in situ) PMID:16602821
- Gpr37: (TS28, RT-PCR); (TS28, RNA in situ) PMID:16602821; 1 more
- Acaa2: (TS22, RNA in situ) PMID:14681479
- Hmgcr: (TS23, RNA in situ) PMID:21267068
- Dnajb6: (TS23, RNA in situ) PMID:21267068
- Nherf1: (TS23, RNA in situ) PMID:21267068
- Cd200: (TS23, RNA in situ) PMID:21267068; (TS23, RNA in situ) PMID:16602821; 1 more
- Msi1: (TS20, immunohistochemistry) PMID:11588182; (TS22, immunohistochemistry) PMID:11588182; 2 more
- Erbb2: (TS28, RT-PCR) PMID:11425901; (TS28, RT-PCR)
- Rusc1: (TS23, RNA in situ) PMID:21267068
- Rbm25 (RNA binding motif protein 25): (TS21, RNA in situ) PMID:16033648
- Bmpr1b: (TS28, RNA in situ) PMID:16602821; (TS23, RNA in situ) PMID:16602821; 1 more
- Npl: (TS22, RNA in situ) PMID:14681479
- Arpc1b: (TS23, RNA in situ) PMID:16602821; (TS28, RNA in situ) PMID:16602821
- Shtn1: (TS23, RNA in situ) PMID:21267068
- Slc6a17 (solute carrier family 6 (neurotransmitter transporter), member 17): (TS22, RNA in situ) PMID:14681479
- Dedd: (TS23, RNA in situ) PMID:16602821; (TS28, RNA in situ) PMID:16602821
- Mif: (TS23, RNA in situ) PMID:16602821; (TS22, RNA in situ) PMID:14681479; 1 more
- Rapsn: (TS23, RNA in situ) PMID:16602821; (TS28, RNA in situ) PMID:16602821
- Trappc3 (trafficking protein particle complex 3): (TS23, RNA in situ) PMID:21267068
- Brk1: (TS21, knock-in reporter) PMID:20861187
- Farp2: (TS28, RNA in situ) PMID:16602821; (TS23, RNA in situ) PMID:16602821
- Scrt1: (TS28, RNA in situ) PMID:16602821; (TS23, RNA in situ) PMID:16602821
- Ric8a: (TS20, knock-in reporter) PMID:12971991; (TS23, RNA in situ) PMID:21267068; 1 more
- Prkar2b: (TS28, RNA in situ) PMID:16602821; (TS22, RNA in situ) PMID:2619996; 2 more
- Tor2a (torsin family 2, member A): (TS28, western) PMID:20015956
- Rhoa: (TS28, western) PMID:21880919; (TS21, RNA in situ) PMID:22661927; 2 more
- Zfp763 (zinc finger protein 763): (TS23, RNA in situ) PMID:21267068
- Zfp638: (TS21, RNA in situ) PMID:16033648; (TS21, RNA in situ) PMID:15618518; 1 more
- F2rl3: (TS28, RNA in situ) PMID:16602821; (TS23, RNA in situ) PMID:16602821
- Apex1: (TS23, RNA in situ) PMID:21267068
- Shc3: (TS28, RT-PCR)
- B4galt3: (TS22, RNA in situ) PMID:14681479
- Chrm2: (TS28, RNA in situ) PMID:16602821; (TS23, RNA in situ) PMID:16602821
- Caln1: (TS23, RNA in situ) PMID:16602821; (TS28, RNA in situ) PMID:16602821
- Pcbp3: (TS27, RNA in situ) PMID:16033648; (TS22, RNA in situ) PMID:14681479; 2 more
- Ppp1r9b: (TS23, RNA in situ) PMID:16602821; (TS28, knock-in reporter) PMID:24194600; 1 more
- Ppp2ca: (TS22, RNA in situ) PMID:14681479
- Ptpn11: (TS28, RT-PCR)
- Slitrk3: (TS23, RNA in situ) PMID:21267068; (TS26, RNA in situ) PMID:19924824
- Safb: (TS21, RNA in situ) PMID:16033648
- Rnf208: (TS23, RNA in situ) PMID:21267068
- Ednrb: (TS28, RNA in situ) PMID:16602821; (TS23, RNA in situ) PMID:16602821; 1 more
- Mterf4: (TS23, RNA in situ) PMID:22214595; (TS21, RNA in situ) PMID:22214595
- Zfp60: (TS21, RNA in situ) PMID:15618518; (TS23, RNA in situ) PMID:21267068; 1 more
- Slc45a4: (TS23, RNA in situ) PMID:16602821; (TS28, RNA in situ) PMID:16602821
- Rnf2: (TS21, RNA in situ) PMID:15618518
- Dnajc9: (TS28, knock-in reporter) PMID:24194600
- Ccdc66: (TS23, RNA in situ) PMID:21267068
- Bloc1s6 (biogenesis of lysosomal organelles complex-1, subunit 6, pallidin): (TS23, RNA in situ) PMID:21267068
- Pepd: (TS28, RT-PCR)
- Ndufb10: (TS22, RNA in situ) PMID:14681479
- Galk1: (TS22, RNA in situ) PMID:14681479
- Myh11: (TS28, RT-PCR)
- Wars1: (TS28, RNA in situ) PMID:16602821; (TS23, RNA in situ) PMID:16602821
- Itga4: (TS22, RNA in situ) PMID:14681479; (TS28, RT-PCR)
- Snrpe: (TS23, RNA in situ) PMID:16602821; (TS21, RNA in situ) PMID:16033648; 1 more
- Pcdha: (TS22, RNA in situ) PMID:14681479
- Mnx1 (motor neuron and pancreas homeobox 1): (TS20, immunohistochemistry) PMID:21674568; (TS20, immunohistochemistry) PMID:15893981; 5 more
- Sncb: (TS28, RNA in situ) PMID:16602821; (TS23, RNA in situ) PMID:16602821; 1 more
- Ttr: (TS28, RNA in situ) PMID:16602821; (TS23, RNA in situ) PMID:16602821; 1 more
- Steap3: (TS28, knock-in reporter) PMID:24194600
- Col2a1: (TS22, RNA in situ) PMID:1879363; (TS20, RNA in situ) PMID:9755172
- Mrpl51: (TS28, knock-in reporter) PMID:24194600
- Unc119b: (TS28, knock-in reporter) PMID:24194600; (TS23, RNA in situ) PMID:21267068
- Scube2: (TS20, RNA in situ) PMID:21822616; (TS20, RNA in situ) PMID:11287194
- Adra1b: (TS23, RNA in situ) PMID:16602821; (TS28, RNA in situ) PMID:16602821
- Ints12: (TS28, knock-in reporter) PMID:24194600
- Emg1: (TS28, knock-in reporter) PMID:24194600
- Ddc: (TS22, RNA in situ) PMID:14681479
- Bmp4: (TS22, RNA in situ) PMID:14681479; (TS28, RNA in situ) PMID:16602821; 1 more
- Esrrg: (TS27, RNA in situ) PMID:15618518; (TS21, knock-in reporter) PMID:17618853; 4 more
- Atf4: (TS21, RT-PCR) PMID:11025215; (TS21, RNA in situ) PMID:15618518; 2 more
- Phactr4: (TS23, RNA in situ) PMID:16602821; (TS28, RNA in situ) PMID:16602821
- Myef2: (TS27, RNA in situ) PMID:16033648; (TS21, RNA in situ) PMID:16033648
- Tfap2e (transcription factor AP-2, epsilon): (TS22, RNA in situ) PMID:15305293
- Ca3 (carbonic anhydrase 3): (TS22, RNA in situ) PMID:14681479
- Efna3: (TS28, RNA in situ) PMID:16602821; (TS23, RNA in situ) PMID:16602821; 1 more
- Setd6: (TS28, knock-in reporter) PMID:24194600
- Prodh: (TS28, knock-in reporter) PMID:24194600; (TS23, RNA in situ) PMID:16602821; 2 more
- Caskin2 (CASK-interacting protein 2): (TS28, knock-in reporter) PMID:24194600
- Pisd-ps3: (TS23, RNA in situ) PMID:21267068
- Pklr: (TS22, RNA in situ) PMID:17626619; (TS22, RNA in situ) PMID:14681479
- Chst11: (TS22, RNA in situ) PMID:14681479
- Tmem87b: (TS23, RNA in situ) PMID:21267068
- Rnf25: (TS28, knock-in reporter) PMID:24194600
- Foxk1: (TS28, RNA in situ) PMID:16602821; (TS27, RNA in situ) PMID:15618518; 1 more
- C2cd2: (TS22, RNA in situ) PMID:12466854
- Mef2c: (TS23, RNA in situ) PMID:16602821; (TS28, RNA in situ) PMID:16602821; 1 more
- St6galnac4: (TS22, RNA in situ) PMID:14681479
- Ccn2: (TS24, immunohistochemistry) PMID:18481203
- Ndufb6: (TS22, RNA in situ) PMID:14681479
- Psap: (TS28, RNA in situ) PMID:7992842; (TS22, RNA in situ) PMID:7992842; 2 more
- Tsc1: (TS23, RNA in situ) PMID:16602821; (TS28, RNA in situ) PMID:16602821
- Fat2 (FAT atypical cadherin 2): (TS20, RNA in situ) PMID:16059920
- Leng9: (TS23, RNA in situ) PMID:21267068
- Gpr137b: (TS28, knock-in reporter) PMID:24194600
- Galnt9 (polypeptide N-acetylgalactosaminyltransferase 9): (TS23, RNA in situ) PMID:21267068; (TS22, RNA in situ) PMID:14681479
- Mir490: (TS23, RNA in situ) PMID:21267068
- Vcl: (TS28, RT-PCR)
- Cd33: (TS28, knock-in reporter) PMID:24194600
- Cdca7: (TS22, RNA in situ) PMID:14681479
- Kcnh6: (TS28, RNase protection) PMID:14643686; (TS21, RNA in situ) PMID:14643686
- Ebf2 (early B cell factor 2): (TS28, RNA in situ) PMID:16602821; (TS20, RNA in situ) PMID:9211912; 4 more
- Ralgps2: (TS23, RNA in situ) PMID:21267068
- Cbln4: (TS28, RNA in situ) PMID:16602821; (TS23, RNA in situ) PMID:16602821
- Kcnh5: (TS23, RNA in situ) PMID:16602821; (TS28, RT-PCR); 1 more
- Nme1: (TS22, RNA in situ) PMID:14681479; (TS26, RNA in situ) PMID:10452942; 3 more
- Mob2: (TS28, knock-in reporter) PMID:24194600
- Mafg: (TS21, RT-PCR) PMID:11025215
- Prdx2: (TS26, immunohistochemistry) PMID:25975898; (TS28, western) PMID:25975898; 6 more
- Il11ra2: (TS20, RNA in situ) PMID:1283314
- Pdpn: (TS28, knock-in reporter) PMID:24194600; (TS28, RNA in situ) PMID:16602821; 2 more
- Wnt10a: (TS23, northern) PMID:8875992; (TS20, northern) PMID:8875992
- Pitrm1: (TS21, RNA in situ) PMID:19877269; (TS20, RNA in situ) PMID:19877269
- Yju2: (TS28, knock-in reporter) PMID:24194600
- Smurf1: (TS28, knock-in reporter) PMID:24194600
- Cend1: (TS23, RNA in situ) PMID:21267068; (TS20, immunohistochemistry) PMID:16949349
- Grik4 (glutamate receptor, ionotropic, kainate 4): (TS28, RT-PCR) PMID:23076118; (TS28, RNA in situ) PMID:23076118; 4 more
- Zcchc4: (TS21, RNA in situ) PMID:16033648; (TS27, RNA in situ) PMID:16033648
- Nek11: (TS28, knock-in reporter) PMID:24194600
- Ntn4: (TS28, RT-PCR) PMID:11038171; (TS22, RNA in situ) PMID:10940631; 3 more
- Scrt2: (TS28, RNA in situ) PMID:16602821; (TS23, RNA in situ) PMID:16602821
- Clec3b: (TS28, knock-in reporter) PMID:24194600
- Tnpo2: (TS28, knock-in reporter) PMID:24194600
- Zyx: (TS21, RNA in situ) PMID:15618518; (TS27, RNA in situ) PMID:15618518
- Has1: (TS28, knock-in reporter) PMID:24194600
- Gnai2 (G protein subunit alpha i2): (TS22, RNA in situ) PMID:14681479
- Abitram: (TS28, knock-in reporter) PMID:24194600
- Adcy6: (TS28, RNA in situ) PMID:16602821; (TS22, RNA in situ) PMID:14681479; 2 more
- Ppcdc: (TS22, RNA in situ) PMID:14681479
- Sorl1: (TS28, knock-in reporter) PMID:24194600
- Hsph1: (TS28, RT-PCR)
- Ppp1r1b: (TS23, RNA in situ) PMID:16602821; (TS28, RNA in situ) PMID:16602821
- Phf21a: (TS22, RNA in situ) PMID:22770980; (TS27, RNA in situ) PMID:15618518; 2 more
- Runx3: (TS21, RNA in situ) PMID:15618518
- Mdm2: (TS28, RT-PCR); (TS20, RNA in situ) PMID:9651526
- Ttyh1: (TS22, RNA in situ) PMID:17953485; (TS22, RNA in situ) PMID:14681479; 2 more
- Osbpl9: (TS28, RT-PCR) PMID:12215260; (TS23, RNA in situ) PMID:21267068
- Ccr2: (TS28, RT-PCR)
- Polr2h: (TS28, knock-in reporter) PMID:24194600
- Tmcc1: (TS20, RNA in situ) PMID:15953540
- Map2k4: (TS27, RNA in situ) PMID:10095085; (TS25, RNA in situ) PMID:10095085; 1 more
- Txlna: (TS28, knock-in reporter) PMID:24194600
- Calu: (TS23, RNA in situ) PMID:16602821; (TS28, RNA in situ) PMID:16602821
- Ndrg1: (TS28, knock-in reporter) PMID:24194600
- Tent4a: (TS28, knock-in reporter) PMID:24194600
- Mmp28: (TS27, immunohistochemistry) PMID:17823957; (TS21, immunohistochemistry) PMID:17823957
- Ndufa10: (TS22, RNA in situ) PMID:14681479
- Ebf3: (TS27, RNA in situ) PMID:15618518; (TS21, RNA in situ) PMID:15618518
- Stard10 (StAR related lipid transfer domain containing 10): (TS28, knock-in reporter) PMID:24194600
- Atp8a2: (TS25, RNA in situ) PMID:11015572; (TS23, RNA in situ) PMID:21267068
- Zfp385a: (TS23, RNA in situ) PMID:16602821; (TS28, RNA in situ) PMID:16602821; 1 more
- Satb1: (TS28, knock-in reporter) PMID:24194600; (TS22, RNA in situ) PMID:22623674; 1 more
- Foxa3 (forkhead box A3): (TS23, RNA in situ) PMID:16602821; (TS28, RNA in situ) PMID:16602821
- Hgsnat: (TS28, RNA in situ) PMID:16602821; (TS23, RNA in situ) PMID:16602821
- Nsfl1c: (TS23, RNA in situ) PMID:16602821; (TS28, RNA in situ) PMID:16602821
- Slc2a1: (TS23, RNA in situ) PMID:21267068; (TS28, RT-PCR)
- Rabl6: (TS28, knock-in reporter) PMID:24194600
- Fsd1: (TS23, RNA in situ) PMID:21267068
- Itga3: (TS21, RNA in situ) PMID:9019241; (TS28, RNA in situ) PMID:16602821; 3 more
- Arhgap11a: (TS22, RNA in situ) PMID:14681479
- Pou2af1: (TS21, RNA in situ) PMID:15618518; (TS28, RT-PCR)
- Slc7a5: (TS21, RT-PCR) PMID:19114063
- Lsm3: (TS21, RNA in situ) PMID:16033648
- Mea1: (TS28, RT-PCR)
- Gpr162: (TS23, RNA in situ) PMID:21267068
- Abcb9: (TS23, RNA in situ) PMID:21267068; (TS22, RNA in situ) PMID:14681479
- Aimp1: (TS23, RNA in situ) PMID:9770485; (TS23, RNA in situ) PMID:11232242; 5 more
- Metrnl: (TS23, RNA in situ) PMID:16602821; (TS28, RNA in situ) PMID:16602821
- Erbb4: (TS23, RNA in situ) PMID:9342050; (TS20, RNA in situ) PMID:9342050; 2 more
- Schip1: (TS23, RNA in situ) PMID:21267068
- Setd1b: (TS21, RNA in situ) PMID:16033648
- Arhgap35: (TS28, western) PMID:11044403; (TS20, RNA in situ) PMID:11044403
- Cxcl13: (TS28, RNA in situ) PMID:16602821; (TS23, RNA in situ) PMID:16602821; 1 more
- Slc25a25: (TS28, knock-in reporter) PMID:24194600
- Phf10: (TS21, RNA in situ) PMID:15618518; (TS27, RNA in situ) PMID:15618518
- Aggf1: (TS21, RNA in situ) PMID:16033648
- Sema3f (sema domain, immunoglobulin domain (Ig), short basic domain, secreted, (semaphorin) 3F): (TS28, knock-in reporter) PMID:24194600; (TS24, RNA in situ) PMID:9875739; 1 more
- Sema6b: (TS22, RNA in situ) PMID:9361278; (TS20, RNA in situ) PMID:9361278
- Dapk1: (TS23, RNA in situ) PMID:16602821; (TS28, knock-in reporter) PMID:24194600; 1 more
- Pcdh1: (TS28, RNA in situ) PMID:18729229
- Fmo3: (TS28, RNA in situ) PMID:16602821; (TS23, RNA in situ) PMID:16602821
- Dkk1: (TS20, RNA in situ) PMID:10495270; (TS23, RNA in situ) PMID:21267068
- Utngn1: (TS21, RT-PCR) PMID:23027973
- Nceh1: (TS23, RNA in situ) PMID:21267068
- Cyp3a11 (cytochrome P450, family 3, subfamily a, polypeptide 11): (TS22, RNA in situ) PMID:14681479
- Inpp5e (inositol polyphosphate-5-phosphatase E): (TS28, knock-in reporter) PMID:24194600
- Ankmy2: (TS23, RNA in situ) PMID:21267068; (TS28, western) PMID:25077969
- Lrrc14: (TS20, RNA in situ) PMID:19720120; (TS23, RNA in situ) PMID:19720120; 1 more
- Ptk2: (TS28, RT-PCR)
- Acsf2: (TS28, knock-in reporter) PMID:24194600
- Nova1: (TS27, immunohistochemistry) PMID:9789075; (TS27, RNA in situ) PMID:16033648; 4 more
- Rab11fip5: (TS28, knock-in reporter) PMID:24194600
- Zgpat: (TS23, RNA in situ) PMID:21267068
- Atxn7: (TS21, immunohistochemistry) PMID:12039035; (TS23, immunohistochemistry) PMID:12039035; 1 more
- Txn2 (thioredoxin 2): (TS24, immunohistochemistry) PMID:25975898; (TS22, immunohistochemistry) PMID:25975898; 4 more
- Hibadh: (TS28, RNA in situ) PMID:16602821; (TS23, RNA in situ) PMID:16602821; 1 more
- Fubp1: (TS23, RNA in situ) PMID:16602821; (TS28, RNA in situ) PMID:16602821; 2 more
- Pfkfb3: (TS22, RNA in situ) PMID:14681479
- Tecpr1 (tectonin beta-propeller repeat containing 1): (TS22, RNA in situ) PMID:17953485
- Fhod1: (TS23, RNA in situ) PMID:21267068
- Rilpl2: (TS28, knock-in reporter) PMID:24194600
- Tacc3: (TS21, RNA in situ) PMID:15618518
- Coa5: (TS23, RNA in situ) PMID:21267068
- Gnb1: (TS28, RT-PCR)
- Prdm8: (TS21, immunohistochemistry) PMID:19616129; (TS23, RNA in situ) PMID:21267068
- Foxl1: (TS27, RNA in situ) PMID:15618518; (TS21, RNA in situ) PMID:15618518
- Zfp524: (TS21, RNA in situ) PMID:15618518
- Cables1: (TS28, RNA in situ) PMID:16602821; (TS23, RNA in situ) PMID:16602821
- Sybu: (TS23, RNA in situ) PMID:21267068
- Hgd: (TS22, RNA in situ) PMID:14681479
- Gcm2 (glial cells missing homolog 2): (TS28, RNA in situ) PMID:16602821; (TS23, RNA in situ) PMID:16602821
- Cmas: (TS23, RNA in situ) PMID:21267068; (TS22, RNA in situ) PMID:14681479
- Zfp24: (TS21, RNA in situ) PMID:15618518; (TS21, RNA in situ) PMID:18096443; 2 more
- Mir92-1: (TS20, RNA in situ) PMID:30578296
- Prokr1: (TS28, knock-in reporter) PMID:24194600
- Bmp6: (TS20, immunohistochemistry) PMID:8421061; (TS23, immunohistochemistry) PMID:8421061; 3 more
- Oasl2: (TS28, RNA in situ) PMID:16602821; (TS23, RNA in situ) PMID:16602821
- Tgif2: (TS20, RNA in situ) PMID:15749073; (TS21, RNA in situ) PMID:15618518; 2 more
- Ly6h (lymphocyte antigen 6 family member H): (TS28, RNA in situ) PMID:16602821; (TS20, RNA in situ) PMID:16236524; 1 more
- Ca10: (TS22, RNA in situ) PMID:14681479
- Herc3: (TS23, RNA in situ) PMID:21267068; (TS23, RNA in situ) PMID:16602821; 1 more
- Adsl: (TS28, RNA in situ) PMID:16602821; (TS22, RNA in situ) PMID:14681479; 1 more
- Sox10: (TS26, RNA in situ) PMID:11955448; (TS27, RNA in situ) PMID:15618518; 27 more
- Cntfr: (TS28, RNA in situ) PMID:16602821; (TS23, RNA in situ) PMID:16602821; 3 more
- Axin2: (TS28, knock-in reporter) PMID:24194600; (TS20, RNA in situ) PMID:9554852
- Lrrn2: (TS23, RNA in situ) PMID:25826454; (TS23, RNA in situ) PMID:21267068
- Zbtb43: (TS28, knock-in reporter) PMID:24194600
- Enc1: (TS22, RNA in situ) PMID:14681479; (TS23, RNA in situ) PMID:16602821; 1 more
- Per2: (TS28, RNA in situ) PMID:16602821; (TS22, RNA in situ) PMID:14681479; 2 more
- Tac1: (TS21, RT-PCR) PMID:19114063; (TS21, RNA in situ) PMID:7545574; 2 more
- Eomes: (TS23, RNA in situ) PMID:16602821; (TS28, RNA in situ) PMID:16602821
- Eif4ebp1: (TS23, RNA in situ) PMID:16602821; (TS28, RNA in situ) PMID:16602821
- Rb1: (TS21, RNA in situ) PMID:9150384; (TS20, northern) PMID:2671991
- Rars1: (TS22, RNA in situ) PMID:14681479
- Reep5: (TS23, RNA in situ) PMID:21267068
- Fubp3: (TS22, RNA in situ) PMID:14681479
- Apc: (TS28, RNA in situ) PMID:16602821; (TS28, immunohistochemistry) PMID:30249802; 4 more
- Bltp1: (TS28, knock-in reporter) PMID:24194600
- Zfp40: (TS20, RNA in situ) PMID:8432396
- Slitrk1: (TS28, knock-in reporter) PMID:24194600; (TS28, western) PMID:18794888; 1 more
- Col6a1: (TS22, RNA in situ) PMID:14681479; (TS22, RNA in situ) PMID:12466854
- Pcdhgb1: (TS25, western) PMID:15581637; (TS28, western) PMID:15581637; 3 more
- Bhlhe40: (TS28, knock-in reporter) PMID:24194600
- Lama1: (TS20, northern) PMID:8359228
- E2f1: (TS27, RNA in situ) PMID:15618518; (TS27, RNA in situ) PMID:19741146; 2 more
- Cacnb3 (calcium channel, voltage-dependent, beta 3 subunit): (TS28, RT-PCR); (TS23, RNA in situ) PMID:21267068
- Tpi1: (TS22, RNA in situ) PMID:14681479; (TS22, RNA in situ) PMID:17626619
- Slc24a4: (TS28, knock-in reporter) PMID:24194600
- Nip7: (TS23, RNA in situ) PMID:21267068
- Becn1: (TS28, RNA in situ) PMID:16602821; (TS23, RNA in situ) PMID:16602821
- Smarcad1: (TS20, RNA in situ) PMID:1489724
- Nup37: (TS28, knock-in reporter) PMID:24194600
- Akap8 (A kinase anchor protein 8): (TS23, RNA in situ) PMID:16602821; (TS28, RNA in situ) PMID:16602821; 1 more
- Dmac2l (distal membrane arm assembly component 2 like): (TS28, knock-in reporter) PMID:24194600
- Dmxl2: (TS23, RNA in situ) PMID:21267068
- Pacs1: (TS23, RNA in situ) PMID:21267068
- Dlk2: (TS23, RNA in situ) PMID:21267068
- Dyrk1a: (TS23, immunohistochemistry) PMID:9878567; (TS22, RNA in situ) PMID:12466854; 4 more
- Ywhah: (TS28, RT-PCR); (TS22, RNA in situ) PMID:14681479; 2 more
- Zfp57 (zinc finger protein 57): (TS27, RNA in situ) PMID:15618518; (TS23, RNA in situ) PMID:21267068; 1 more
- Ampd2: (TS28, knock-in reporter) PMID:24194600
- AI593442: (TS22, RNA in situ) PMID:14681479
- Pon3: (TS28, RT-PCR)
